Organism: Homo sapiens
Source: ChEA3 tissue library, osteoblast
Content: genes co-expressed with the factor in samples of this tissue

Co-expressed genes (300):
MTX1LP, PCK2, ARHGEF2, IFRD1, TRIB3, ADM2, MAFG, B3GALT6, ABC13-48559800H2.1, LINC02693, KCTD15, PWWP2B, PYCR1, SLC1A5, ME1, HES1, TRIM16, CTH, SFMBT2, TMEM268, RNF152, ARL4D, TIMM44, STK40, COL5A2,
MEX3B, ARL8A, RAB33A, ANKRD11, SLC6A9, GLI1, SLC25A1P5, AKNA, CHAC1, FAM89A, MTHFD2, SESN2, SPARC, CEBPG, SNAI2, PRMT2IP, HRH2, BMP1, MARS1, CDC42EP1, SH3PXD2B, ARL4C, SERPINH1, PYGB, MAGED4B,
SLC27A4, COL4A2, CTA-253N17.1, COL5A1, SARS1, INTS15, SLC35C1, GCC1, ATXN7L3, RNF216, SEPTIN5, WARS1, NARS1, CUEDC1, NAA60, RPL23AP53, RP11-989E6.13, INHBE, GPT2, COL6A2, RP11-550F7.1, SPON2, IFNGR1, FHL3, KRT8P12,
SCAMP3, POLR3D, ATF4, SRPRB, RP11-408P14.1, CDR2L, KLF13, BMS1P16, RIOX2, DUSP8, CTC-756D1.1, DIP2C, GPC1, ACVR1, FAM53A, AXIN1, SH3KBP1, MAGED4, TBC1D2B, TRIM67, RAB3IL1, SLC1A4, CREB3L1, MAP10, GABRR2,
ST3GAL2, TMEM92, FSTL3, OTUD7A, CD276, UBE2H, CTC-429P9.4, BPGM, C17orf107, SLC4A2, CTBP2, ADCK1, GNA12, LONP1, IL18R1, BGN, MACO1, TNFSF9, TADA2B, ZNF711, GPAT4, PIP4K2A, SLC7A11, PAPPA, MFAP2,
BFAR, PGBD5, CENPBD1P, PJA1, BMS1P9, TMEM250, YIF1A, NKIRAS2, ZNF469, SEPHS2, ZBED4, TTLL2, CSPG4, HYOU1, YARS1, TMEM81, CCDC174, PLBD1, SLC38A7, UBN1, WBP1LP2, TFCP2, TM6SF1, ESRRA, R3HDM4,
RNF216P1, GLIPR2, MICALL1, BICD2, EDNRA, C19orf73, CARS1, AC087650.1, OSGIN1, SLC7A5P1, SEL1L3, RP11-874G11.1, ASNS, PLEKHO1, LRRC8A, COL6A1, ZNF30, CHSY3, CDYL, PPP1R3F, FOXO3B, CBX4, CLN8, PTGDR, SH3RF3,
TSSK6, CSPG4P13, RP11-613E4.5, IGDCC4, SLC38A1, DNM3, CXXC5, ATE1OSP, FGFRL1, AC002398.9, CTAGE11P, GARS1, BCAR1, ZBTB7B, MSX2, SIAH2, MLN, ZSCAN21, FUT4, VGLL4, TMEM185B, RP11-77K12.5, FRMD8, COL4A1, RP11-281O15.7,
UFSP1, NCDN, CDKN2B, C1QTNF5, TRPA1, FZD9, CHRNA9, PRKCE, MMP14, RAB23, MID1IP1, SLC52A2, ZDHHC5, PCDHA8, TRIM47, OS9, P3H4, STK32C, EDA, DCTD, RPL17-C18orf32, SDC2, FAM53B, SLC45A4, H4C12,
TFE3, ARHGAP42, RPL9P25, RNH1, ST6GAL2, ZNF425, CACFD1, SLC67A1-AS, MBOAT4, FABP3, SETP3, GTF2F2P1, ADGRL1, CTD-2666L21.1, COL3A1, KCNG1, TRIM65, EMILIN2, XBP1, P3H1, FAM27E3, MUL1, C11orf96, APC2, HTRA1,
SLC3A2, FAM220A, NIPA2, TPCN1, SLC67A2, EMC10, TUBB2A, TMEM184B, KRTAP5-2, P4HA3, SRXN1, CENPBD2P, CELSR1, GPR63, CERS2, SPNS1, CYP27C1, SLC16A13, UBE2QL1, TRAM1L1, HARBI1, C17orf100, AC002310.11, MON1B, CKLF-CMTM1,
MAGEL2, DNAJB9, VWF, ELN, NACC2, PSAT1, HRH1, GAREM1, ATP5MF-PTCD1, DUSP16, SLC36A1, KAT14, POMT2, PCDHA7, LARP6, RAB10, MIEF1, FBH1, FYN, NUS1P2, AMIGO2, MAP1LC3B, WNT2B, IL4R, SLC39A11

Transcription factor: MSC (musculin)
